Organism: Arabidopsis thaliana
Source: miEAA, GO Annotations indirect mature

microRNAs (1):
ath-miR159a

microRNA set: gibberellic acid mediated signaling pathway (GO:0009740)
